Organism: Mus musculus
Source: Gene Ontology annotations
Aspect: biological process
Evidence codes: IEA electronic annotation; IMP mutant phenotype; ISO sequence orthology

Genes annotated directly (1):
- Septin12 (septin 12): involved in, IMP PMID:28346465; IEA; ISO

GO term: septin ring assembly
The aggregation, arrangement and bonding together of septins and associated proteins to form an organized structure resembling a ring at the cell cortex.
Identifier: GO:0000921
Parent terms: is a septin ring organization; is a protein-containing complex assembly; is a membraneless organelle assembly
